Organism: Homo sapiens
Source: Enrichr library SubCell BarCode
Set type: proteins located in a subcellular compartment
Resource: http://www.subcellbarcode.org/

Genes (760):
MSL3, SYNCRIP, AHDC1, ZNF593, BCAS2, RBM42, RPS25, SINHCAF, ZC3H10, DUSP11, TARBP2, INO80E, POP4, SHPRH, EED, TAF2, MED19, ZNF341, FAM111B, EXOSC7, ZKSCAN8, SMARCE1, RPL7A, TOPORS, ZNF780B,
AGO1, FTH1, EFCAB7, ZNF124, TNRC18, SSX2IP, SRSF3, ZNF282, SLX4IP, ZNF20, HNRNPD, ZNF483, PRKDC, GTF3C1, INTS14, RPS13, ZNF251, TOP3B, RPS6, ZC3H14, SNRNP35, SRBD1, INTS15, KIN, IARS1,
ZNF354A, ZNF587B, CMTM8, MOV10, ZFP90, ZNHIT3, MBD4, MSL2, ZNF746, CRAMP1, PHF10, UTP23, CBX7, ZNF652, EXOSC1, ZNF670, TEP1, FAM111A, RPLP0, BLM, NCBP2, C8orf33, ZCCHC4, ZBTB11, HNRNPA0,
PGBD2, ZNF397, GON4L, WDR24, CKAP2L, UBR5, KAT2A, PPIH, RPS5, TCEANC2, PABPC4, LSM6, ZRSR2, ZNF28, ADARB1, SENP5, WRN, ZXDC, LIAT1, TPGS1, FBXL14, RECQL4, JAK3, ZNF136, RPL21,
ZNF112, BYSL, FAM32A, MAP7, ZC3H7B, ZNF624, SNRNP40, CBX8, ZNF346, LSM11, SMARCD1, RPS14, IGSF22, TSPYL5, PCGF2, TIGD7, ZNF629, RPL13, FBXO11, ZNF594, RPS26, NFRKB, RPL34, ZNF653, RPP25L,
ZNF337, ICE1, ZNF565, SNRNP200, ZNF765, RPS23, PHF20, ACTR5, ZNF628, SAP130, AEBP2, RPL29, PRP4K, RPS11, PALB2, ZNF592, BRMS1, ZNF33A, ZNF275, ZNF500, SRP9, PURA, ZNF329, THAP4, ZNF678,
SNRNP27, DCAF12, SLX4, ZNF561, SECISBP2, INTS8, SETBP1, ING1, ZNF773, CEP131, DYRK2, ZSCAN22, ZNF684, ZNF425, BRCA1, ZNF768, EXOSC8, TSNARE1, FBXL6, STAU1, RPS29, RPL26L1, LSM10, PURB, NPM1,
ZNF417, RPLP2, RPL26, EZH2, PHF19, METTL18, ASF1B, ZNF714, KRCC1, ZSCAN16, ZNF792, ZNF175, FXR2, ZNF490, ZBED6, ZC3H6, ZNF467, EPC2, RPL18, LLPH, CHLSN, CASC3, ZKSCAN5, USP39, HP1BP3,
MAP7D1, INTS2, PHF6, ALYREF, ZBTB48, ZNF430, KANSL1, GLI4, RPL9, TRAPPC8, ZNF324, INTS12, ZNF480, ZNF267, NOP9, RPS7, EPC1, SRSF4, ZNF672, NOP16, ZNF789, PRKRA, ZSCAN31, MED8, ZNF526,
ZNF805, DCAF4, ZNF331, RMI1, RBMS3, ZNF737, POLDIP3, KAT2B, SNRPG, EXOSC9, SP2, RPL14, RFC2, ZBTB41, ZFP30, PHC1, ATR, TSLIG3A, ZNF268, POP5, MPHOSPH6, MED24, ZBTB49, RBM47, EP400,
DRC4, PRRC2A, RPL30, DHX37, ZC3H8, MSL1, RPL10, BICRAL, ATXN7L3, BRMS1L, FANCB, TNRC6A, MIOS, ZBTB6, EXOSC2, USP51, INTS6L, ZNF841, POLH, GRWD1, RPL5, NEIL1, SNRPE, REST, YY1AP1,
THOC2, ZNF724, ZNF468, PHF12, ZNF675, PRRC2C, ZNF770, BTBD2, UPF3B, ING3, INTS4, INTS6, SMARCD2, RPS2, RIOX2, NSUN2, RPS8, KANSL3, TRRAP, RPS18, KMT2C, BBX, RPS12, C1orf35, HNRNPAB,
ZNF101, POLR3A, KDM6A, TTC33, TFPT, RPL36, ZNF416, TADA2B, TOE1, THAP3, THAP2, CDC5L, IGF2BP1, WDR5, UIMC1, PDCD7, TAF1D, ZNF616, ZNF510, MTREX, DICER1, ZNF180, TAF5L, IZUMO1, EIF2AK2,
ZSCAN21, DDX55, SRSF7, GATAD1, ZNF107, ZNF606, ZNF783, ZNF7, ZNF567, POLR1G, DHX36, THAP1, WDR82, RPL10A, ZFAT, H1-10, PRDM10, SRSF1, SOX2, DMAP1, CDK19, MVP, PLRG1, STAU2, ZNF525,
ZNF385A, HJURP, TICRR, POLR2L, PPP1R3B, HELZ, SPATS2L, TRMT1L, ZNF823, RPS15, ZNF276, RPLP1, ERCC6, MSI2, RPS4X, ZNF234, RPL6, BDP1, ZNF771, FXR1, TAF1B, SS18L2, EMSY, PHC3, RC3H2,
DDX20, FIZ1, ABRAXAS1, ZNF277, FMR1, ZFP91, TAF1A, ZNF555, ZNF92, MED10, PRPF6, RPP38, LRRCC1, LARP1, SIN3A, ASF1A, ZNF668, FAM120C, MCPH1, ZSCAN25, BARD1, JARID2, ASXL2, RPS15A, PHRF1,
ZNF780A, MED23, ZNF736, ZNHIT6, TRMT6, MED17, SRPK1, PRPF3, TRIP12, ZFC3H1, MIB1, G3BP2, ZNF57, ZCCHC9, RPL7, ZNF506, RPS16, IBTK, INTS7, EXOSC10, ZNF408, ZNF551, PABPC1, ZNF611, MEX3A,
ILF3, RPL11, ZNF443, UTP14C, METTL16, SCMH1, PRPF19, EZH1, ZNF155, SUPT20H, NPM3, HMGXB4, CHD3, RPL3, APLF, ZNF562, MKRN1, ZNF169, RAD52, ZNF197, LSM14B, GEMIN8, SDAD1, NUSAP1, ZNF484,
ZNF776, RPL8, ZNF77, TTC23, ZNF799, RPL37A, MED22, KIAA1586, ZNF134, THAP11, SART1, ZSCAN5A, THAP9, ZBTB21, NUCLEOLIN, SNRPB, NMNAT1, RPS10, RPL12, ZRANB3, ZNF787, ZNF260, TAF1C, ZNF586, INTS1,
RPL27, BAP1, MED31, ASXL1, EXOSC5, ALKBH2, TXNL4A, CWF19L2, ZNF133, ZFP64, DDX5, SPATS2, C2orf42, KDM2B, ZNF607, CDC27, MUTYH, THAP12, ZSCAN32, RBM7, PRPF31, CTCF, CDK13, PABPC4L, RPP14,
BCLAF1, ZNF23, CBX4, ZNF574, ZNF100, NUFIP1, POLR3E, POLR3C, ZNF253, ENOX2, CPQ, PRR3, FAM120A, SNRPD1, KRT82, MED12, NKAPL, DIMT1, YBX2, ZNF564, GTF3C3, MCRS1, EFTUD2, DNTTIP1, CCNC,
ZNF142, RPL15, RPL35, RPL32, HNRNPU, ZNF850, THRAP3, KIF18A, BBS4, LIG3, RPL35A, ZNF875, NFX1, ZNF70, SMARCB1, MED13, SRPK2, SNRPF, MYNN, NSUN5, TDRD3, MBD6, RPS24, ZNF407, TUT7,
ZNF302, SGO2, POLQ, ZNF749, PRPF8, HELZ2, RBMX2, RPL31, POLR3F, TRMT2A, SMARCA2, CBX6, KRT35, ZNF324B, SMARCC2, MUS81, ZNF335, ZNF22, NCBP1, POLR3D, BEND7, SRSF6, GTF3C2, ZNF700, ZNF707,
POLR2E, CIRBP, TASP1, RNF2, SELENOH, ZNF181, ZNF34, C11ORF48, RPL13A, GZF1, KANSL2, THOC6, BRCA2, GTF3C4, CCDC106, ERH, SP110, POLR1E, COP1, SRP14, PCM1, ZNF462, ERI1, FZR1, RBMS2,
EXOSC6, ZNF627, IQCE, ZNF687, RPL22, ZNF837, POLR2F, SETX, ZNF689, SRSF5, DCP2, RPL37, RPS19, SNRNP48, PHC2, PELP1, RPP40, RSBN1L, RSBN1, SART3, UPF3A, RPL27A, ZNF66, ZNF782, TOP1,
PATZ1, GEMIN2, IGF2BP2, DNAJC9, RPL19, MORF4L2, EME1, ZCCHC8, ZBTB12, INTS10, RPL28, FANCL, RPL4, SPTY2D1, ZNF354B, ATXN7L2, C18ORF21, ZNF141, RBIS, RPP30, PES1, BRD7, CELF1, RPS27A, SIRT7,
SLC40A1, THOC5, ZNF12, YBX3, MED7, EXOSC4, ZNF438, RPL23A, CRP, LSM14A, PUM2, ZKSCAN2, DDX23, ZNF213, CENATAC, RPS28, MIDEAS, TRIM56, ZNF254, RPL18A, DGCR8, ZSCAN9, ING2, RPL3L, FRG1,
HNRNPUL1, ZCCHC3, DHX57, YTHDC2, TMPRSS2, ZBTB24, ZNF189, XRCC5, ZMYND8, SIN3B, LSM4, PRPF4, ZNF469, ZNF16, TRMT61A, CHD6, GIN1, ZNF165, RECQL5, EXOSC3, ZNF473, ZNF777, FAM204A, SECISBP2L, ACTR8,
ZNF184, ESCO2, ZNF398, ZNF48, RFC1, PABPC1L, RPS3, RASSF9, C19orf53, RPL36AL, MED1, INTS5, TRAPPC11, LARP1B, GTF3C6, MLLT6, POP1, INO80C, CMAS, RBM5, KIAA1328, MED12L, ICE2, XRCC6, GKAP1,
ZNF14, RPL24, RPS3A, KIF20B, ZCCHC17, ZFP14, GEMIN6, MED13L, ZCRB1, ZNF710, TSPYL1, POLR3H, ZNF485, THAP7, GTF3C5, KDM5A, LARP4B, DROSHA, MED16, PHOX2B, ARID2, MBTD1, RNPC3, ZMAT3, KAT5,
POLR3B, ZNF394, YBX1, THOC1, ZNF497, UPF1, MED14, IGHMBP2, INTS13, ZC3H4

Set: MCF7 Nuclear N1 30609389
